# biosynthetic process

Organism: Mus musculus
Source: miEAA, miRPathDB GO Biological process mature

microRNAs (7):
- mmu-miR-3080-3p
- mmu-miR-133b-3p
- mmu-miR-532-5p
- mmu-miR-1932
- mmu-miR-450a-5p
- mmu-miR-713
- mmu-miR-369-5p
